Organism: Macaca mulatta
Source: Gene Ontology annotations
Aspect: biological process
Evidence codes: IBA biological aspect of ancestor; IEA electronic annotation; ISS sequence or structural similarity

Genes annotated directly (9):
- PPARGC1A (PPARG coactivator 1 alpha): involved in, IEA; IBA; ISS
- PPARD (peroxisome proliferator activated receptor delta): involved in, IBA; IEA
- LEPR (leptin receptor): involved in, IEA; ISS
- METRNL (meteorin like, glial cell differentiation regulator): involved in, IBA
- PPARGC1B (PPARG coactivator 1 beta): involved in, IEA; IBA
- MCHR1 (melanin concentrating hormone receptor 1): involved in, IEA; ISS
- FLCN (folliculin): involved in, IEA; ISS
- GPR82 (G protein-coupled receptor 82): involved in, IBA
- PPRC1 (PPARG related coactivator 1): involved in, IBA; IEA

Genes annotated directly: involved in, IEA (25):
TRPV4, AMPD2, IRX3, ACACB, NMU, DLL1, PRKAA1, PM20D1, RRP8, ALK, PASK, TSKU, SIRT1, SUV39H1, LEP, NR1D2, NR4A3, GDF15, CCDC198, SUCNR1, CD36, GUCA2B, BCAT2, EIF4G1, SQSTM1

Further genes annotated to more specific terms (9):
GFRAL UCP1 CNTN2 WNK4 APPL2 RASAL2 SORL1 SCT STK39

GO term: energy homeostasis
Any process involved in the balance between food intake (energy input) and energy expenditure.
Identifier: GO:0097009
Parent terms: is a multicellular organismal-level homeostasis
Child terms with annotated genes: response to dietary excess (12)
